# fluconazole

Organism: Homo sapiens
Source: DSigDB
Evidence: text mining of abstracts

Genes named with it (44):
- PPT1 (palmitoyl-protein thioesterase 1): PMID 22924823, 24051054, 20876623, 20086148, 21980509, 23525432
- ETFB (electron transfer flavoprotein subunit beta): PMID 21749182, 23207208, 22580350, 23171950, 23127479, 23573307
- CDT1 (chromatin licensing and DNA replication factor 1): PMID 22615278, 21972105, 22863995, 24041896, 24809386, 24051054
- PRG4 (proteoglycan 4): PMID 22097912, 22674584, 22674584, 22548797, 22548797, 22802368
- ELAVL3 (ELAV like RNA binding protein 3): PMID 20450660, 22918865, 23002065, 20562904, 24809386, 21972257
- KRIT1 (KRIT1 ankyrin repeat containing): PMID 23129477, 23243064, 21895787, 23964828, 24520056
- CYP2C8 (cytochrome P450 family 2 subfamily C member 8): PMID 22235918, 23047652, 23047652, 20400659, 21876043, 21876043
- LDHA (lactate dehydrogenase A): PMID 21875392, 22703696, 22528072, 19694765, 22897817, 23092561
- CCL7 (C-C motif chemokine ligand 7): PMID 21939345, 20541606, 23035934, 21272859, 24416942, 21596542
- CYREN (cell cycle regulator of NHEJ): PMID 19937329, 21035556, 21698708, 20872764, 21153551, 21499976
- SERPINF2 (serpin family F member 2): PMID 20549961, 22493755, 21700741, 23086383, 22090300, 21988703
- CD4 (CD4 molecule): PMID 21664933, 21982529, 23368667, 22529577, 21939471, 20415574
- ATP8A2 (ATPase phospholipid transporting 8A2): PMID 21468085, 22880118, 24790082, 23812880, 21134356, 25062749
- LNPEP (leucyl and cystinyl aminopeptidase): PMID 22615278, 21875392, 21343453, 19949048, 23033854
- CYP51A1 (cytochrome P450 family 51 subfamily A member 1): PMID 23402828, 20450660, 24390489, 22493755, 22731401, 20526846
- ATP1B1 (ATPase Na+/K+ transporting subunit beta 1): PMID 24913686, 21708228, 21358761, 25062749, 22238618, 22034160
- ALB (albumin): PMID 19878458, 20730836, 23312473, 20435530, 19685156, 21901503
- GFM1 (G elongation factor mitochondrial 1): PMID 22422573, 22545115, 23684356, 21972257, 22581526
- ITS: PMID 24952015, 21954952, 22396802, 24260740, 22931624, 24752453
- KRT6B (keratin 6B): PMID 20449755, 22189522, 19883150, 23580879, 22619498
- PRDX2 (peroxiredoxin 2): PMID 24645630, 23675325, 23675325, 21542785, 23208712, 21134356
- CSPG4 (chondroitin sulfate proteoglycan 4): PMID 24370641, 24178804, 19838720, 23190381, 22419025, 23115336
- SLC52A2 (solute carrier family 52 member 2): PMID 24631896, 20138517, 21095127, 23518015, 20605446, 21324567
- CSF3 (colony stimulating factor 3): PMID 22736463, 23496156, 21472389, 23664600, 20664824
- PPIG (peptidylprolyl isomerase G): PMID 23806476, 23708404, 23958198, 23975654, 24431005
- CFB (complement factor B): PMID 23954841, 24176877, 23552943, 25035491, 24463028, 24066532
- CYP2B6 (cytochrome P450 family 2 subfamily B member 6): PMID 19889796, 21316152, 23721867, 20149798, 20565450, 19665407
- CSF2 (colony stimulating factor 2): PMID 21431456, 24557285, 23056032, 24457777, 22079502, 24387808
- SLC7A1 (solute carrier family 7 member 1): PMID 24474018, 21114500, 23651300, 23612570, 22790701, 23052884
- DHRS9 (dehydrogenase/reductase 9): PMID 20450660, 24645630, 22918865, 22863995, 23208712, 23002065
- RHO (rhodopsin): PMID 21336067, 22105799, 20661173, 24163675, 20199016, 21904838
- KSR1 (kinase suppressor of ras 1): PMID 23198404, 21950157, 22853621, 24218112, 19840899
- GYPE (glycophorin E (MNS blood group)): PMID 24687737, 21264486, 21319958, 20304965, 20304965, 23704698
- LTF (lactotransferrin): PMID 20795767, 21788703, 21749301, 21251768, 23809355, 23292914
- IFNG (interferon gamma): PMID 21657801, 21709604, 22215361, 23943184, 23448409, 21102391
- GCK (glucokinase): PMID 22578724, 23121605, 24587908, 24579027, 22212083, 22973825
- AGRP (agouti related neuropeptide): PMID 20526411, 23840659, 22079502, 21833970, 21876573
- TNF (tumor necrosis factor): PMID 21422181, 22283428, 24234040, 23679236, 23087368, 21175298
- HLP (hyperkeratosis lenticularis perstans): PMID 21513616, 21545485, 22108774, 22108774, 23582127, 19889796
- SLC9A6 (solute carrier family 9 member A6): PMID 21794961, 20598399, 22159247, 21215620, 23602443, 21996222
- CYLD (CYLD lysine 63 deubiquitinase): PMID 24719638, 20235758, 21939397, 20044131, 23001751
- ERG (ETS transcription factor ERG): PMID 20586679, 23121605, 23606850, 21707704, 23701505, 21966193
- SLC25A20 (solute carrier family 25 member 20): PMID 23131426, 23578392, 23721867, 20733039, 20733039
- CYGB (cytoglobin): PMID 22437114, 20030591, 25090121, 21354675, 23640383, 20035021
